GO term: 2-oxoglutarate oxygenase/decarboxylase (ethylene-forming) activity
Species: Pseudomonas aeruginosa PAO1
Database: Gene Ontology annotations
Description: Catalysis of the reaction: 2-oxoglutarate(2-) + O2 + 2 H+ = ethene + 3 carbon dioxide + H2O.
Identifier: GO:0102276
Parent terms: is a oxidoreductase activity, acting on single donors with incorporation of molecular oxygen, incorporation of one atom of oxygen (internal monooxygenases or internal mixed function oxidases)
Aspect: molecular function
Evidence codes: IEA electronic annotation

Genes annotated directly (2):
- PA0147 (oxidoreductase): enables, IEA
- PA4191 (iron/ascorbate oxidoreductase): enables, IEA
